TFEB (transcription factor EB)
Homo sapiens, ChEA3 tissue library, lung

Content: genes co-expressed with the factor in samples of this tissue

Co-expressed genes (300):
CCDC69 SMAP2 TNFRSF1B AGO4 PNRC1 STAT5A CORO7 HLA-C PIM3 PLCL2 MYLIP PREX1 GMEB1 RALGDS IRF1 CXXC5 RAB6C HLA-B CYLD DUSP1 PAICSP1 ACTA1 TMEM168 MAP3K3 PNLIPP1
SLC25A33 RPS6KA1 NFKB1 KCNN1 NOD2 PTGER4 SYTL3 LITAF DEDD2 PHF1 CREBRF RASSF5 CYRIA DUSP2 TAP1 CEP76 ZNF177 ITPKB PPP3CC RP11-147I3.1 PIK3AP1 RNF19B CSRNP1 KLF6 ARID5A
PPP1R15A NFIL3 PELI1 NCR1 ITGB2 ZC3H12A DHRS7 INPP5D PIK3R5 PER1 ELL HLA-DRB1 EID2B NFKBIE CYTH1 ADAM8 HECA GBP2 SIPA1 TBC1D10A BCL3 RELB GTPBP1 CYTIP RIN3
FAM53B IRF8 TADA2B PDE4A RUNX3 TSC22D3 TYROBP HLA-A STAT5B ARHGAP25 DPEP2 CCDC88B BTG1 NCF1C IRF7 LYN CD300A RP11-346C16.4 RNF166 PLEKHO2 PRKCH MYO1G PIK3IP1 UBC ADORA2A
ABHD17A SIAH2 DNAJB1 PIM1 FGR ZBTB48 GNA13 LCP1 FOXH1 LAPTM5 ISG20 MAP3K8 ADGRE5 HLA-DPB1 FAM197Y7 SLC49A3 PRKD2 ADAP2 NCF1 SLC15A4 NFKBIA FYN ST6GALNAC6 RNF130 RHBDD2
PITPNC1 NCF4 ZBTB16 NFKBID ACTG1P23 SLC2A3 VSIR NCF1B SESN1 JMJD6 XBP1 ORAI1 DUSP10 HBP1 RASGRP1 MYO1F BCL2A1 HLA-DQB1 TAGAP SAT1 CRY2 STK17A C3AR1 IL12RB2 PILRA
RASGRP4 TASL IKZF1 HCK TNFRSF14 SECTM1 RP11-61L23.2 SRGN SIK3 RORA PAXIP1 PRDM1 MIEF2 FOXO1 TYMP CCSER2 BMAL1 FAM197Y3 NFATC1 GMIP RFTN1 TMCC3 TPP1 CD53 MAP2K3
RNASET2 WAS TXNDC11 HLA-DPA1 LCP2 HAUS3 PLEKHF2 RPL26P19 LILRB3 TRAF1 GCH1 LPAR2 PPP1R16B THEMIS2 CCL3 DOCK2 CDC42SE2 RASSF9 SMPD2 BCL6 GRK2 DENND1C TSC22D2 ZHX2 IL10RA
CCL3L3 IL21R LAT2 FRAT2 PTK2B LRRC8C RAB8B TOM1 TBX21 ZFP36L2 SNAI3 PBX4 ITGAM SLC8B1 KLHL21 STX11 RP11-12M9.4 HSH2D GNAI2 HSPA6 CIDEB ZNF410 BATF MGAT1 PDE4B
RELT SPI1 HSPA7 ITPRIP MGAT4A PUDP ANKRD37 ELMO2 SMAD7 ALOX5AP TLR10 KLC4 P4HTM FMNL1 CD74 LILRB1 IFITM2 SAMSN1 MEFV IRF5 TMEM50B OPTN JUND UBE2Q2P1 TNF
LIPN NKX6-2 AC125232.1 TMEM59 ACSS1 SUN2 DEF6 RHOH TNNI2 ZNF296 IL1RN SERTAD1 LRRC25 TGFBR3 IER5 EFHD2 ACAP1 CIMAP1B C17orf107 KMT2E RP11-651P23.4 MAFB ZNF394 SH3TC1 ZC3HAV1
CSGALNACT2 PCDHB9 NFATC2 ZFP36 SNX20 AQP9 GNG2 FBXL15 LILRB4 ZDHHC18 TANK PIM2 NFAM1 EVI2B HCAR2 TREM1 TNFSF14 IL10RB CHST7 GADD45G GPR84 TNFSF12 WTAP BTG3 ARHGAP45
